Disease: paroxysmal extreme pain disorder
Species: Mus musculus
Database: Alliance of Genome Resources disease annotations
Description: An autonomic nervous system disease characterized by onset in the neonatal period or infancy of paroxysms of rectal, ocular, or submandibular pain with flushing that has material basis in heterozygous mutation in the SCN9A gene on chromosome 2q24.3.
Identifier: DOID:0111537
Synonyms: familial rectal pain; PEPD; PEXPD; submandibular, ocular, and rectal pain with flushing
Parent terms: is a autosomal dominant disease; is a autonomic nervous system disease; is a Pain
Evidence codes: IEA electronic annotation

Associated genes (1):
- Scn9a (sodium channel, voltage-gated, type IX, alpha): implicated via orthology, IEA based on SCN9A (Hsa)
